Organism: Homo sapiens
Source: ChEA3 tissue library, skin
Content: genes co-expressed with the factor in samples of this tissue

Co-expressed genes (300):
ZMIZ2, ATN1, HDAC10, FBRS, CIC, ULK1, ATXN2L, TMEM259, CRTC2, REXO1, ATF6B, MINK1, WIZ, DVL3, RAB11B, USF2, TNK2, TLE5, MAPRE3, EML3, FBRSL1, REEP4, SYVN1, ZNF385A, WBP2,
GSK3A, PTPN23, SH3GLB2, SF1, CLASRP, ZNF865, CIZ1, KMT2B, PPDPF, CAMTA2, WDTC1, EPN1, ATP6V0C, RELA, RAB1B, RPL28, CTDNEP1, CEP170B, CNOT3, SF3A2, KIFC2, TEPSIN, ERF, GNB2, CSNK1D,
PNPLA2, PRKACA, ARHGDIA, ZNF598, SCAMP4, ANAPC2, PPP1R13L, FAM193B, SORBS3, TOLLIP, RHOT2, HSF1, MED25, TSC22D4, GRK2, EPS8L2, DLGAP4, MEF2D, AKT1S1, GAS2L1, MAP2K7, FHIP2B, HGS, AKT2, LTBP4,
VPS37C, MARK2, MAPK7, LDB1, CLPTM1, ARHGAP23, CCDC120, ACAP3, PRKD2, ARHGAP33, SIN3B, NAPA, NCOR2, SAMD4B, PIK3R2, HSPB1, TAF1C, CDC42EP1, MARK4, SNRNP70, NHSL3, PYGO2, PLEKHN1, SBNO2, KAT2A,
SCRIB, MED15, RP11-2C24.9, PLD2, TELO2, POLR2A, FURIN, TNPO2, NPEPL1, SYMPK, MLLT1, SCAF1, CASKIN2, CHMP4B, RP11-603B24.2, WASF2, TRABD, CC2D1A, MIB2, ZC3H3, STAT6, HNRNPUL2, ZNF316, HNRNPUL1, BAG6,
BCL9L, UBALD1, NDOR1, CNOT12, PTMS, LENG8, PCBP1, DMTN, PPP1R12C, SSH3, SLC6A9, ULK3, RAB40C, RNF126, CTDSP1, ATXN7L3, GRN, PITPNA, STARD3, DNM2, RXRA, FAM229A, AP5Z1, RAB5C, RAB5B,
GRINA, CLUH, MAPKAPK2, ZNF512B, FZR1, ENGASE, WASH7P, PPP6R1, INPP5J, DNAJB2, CAPN15, RNF167, YBX3, ARHGEF1, SKI, PLXNB2, STRN4, GIT1, DOCK6, PRR22, PCNX3, TRAF7, RAPGEFL1, TOM1L2, RXRB,
DCAF15, ZSWIM8, DGKZ, PPARD, CAPN1, NPIPA1, CENPT, INF2, MAP7D1, RAB35, CXXC1, TBC1D17, TBC1D9B, MST1P2, ZER1, YPEL3, SLC2A4RG, INO80E, TBC1D10A, TMEM175, ABHD17A, ANO8, TNFRSF1A, AP2A1, ZDHHC5,
DAZAP1, ADAM15, ACTN4, SLC25A23, SRRM2, SLC27A4, DUS1L, ZNF653, RARG, AGAP3, FHIP1B, KCTD15, MAP3K6, PCBP2, RP11-5A19.5, GPC1, LAMP1, NPIPB3, TYK2, BCL3, CHMP1A, RPS16, RAI1, RNPEPL1, ZDHHC1,
BTBD2, SREBF2, FOXN1, PAK4, PPP1R9B, CPSF7, GATAD2A, SEPTIN5, CDC42BPG, ANO9, SLC16A13, EEIG1, KLF16, TMEM94, LMF2, HNRNPUL2-BSCL2, KDM6B, PRRC2A, CSK, GPR137, ZDHHC18, MAP2K2, CCDC9, DUOXA1, RAB7A,
PPP1R16A, ZBTB45, ARF3, LYPD3, VAMP2, ESRP2, D2HGDH, SETD1B, KLC2, SHKBP1, MNMIP1, USP20, ATG4D, PILRB, POM121C, SZRD1, MIDN, GDI1, AC006449.1, AC006449.2, GNA11, U2AF2, RFNG, TRAPPC14, MTA1,
SGSM2, TFE3, MICALL2, JUP, CSNK1G2, AHDC1, MED24, NEURL4, EHBP1L1, MLF2, KDM2A, PIEZO1, MGAT4B, OTUD5, NOXA1, SREBF1, NR1D1, MLXIP, FOXP4, FKBP8, ABTB1, GLI4, TESK1, NSMF, PLEKHM2

Transcription factor: MBD6 (methyl-CpG binding domain protein 6)
